# PMC3382239-pone.0039306.s006.xls-1714 UP In D3 Embryo Vs TE-Gene Name

Organism: Homo sapiens
Source: Enrichr library Rummagene signatures
Set type: gene sets mined from supplementary tables of open-access papers
Resource: https://rummagene.com/

Labelled up (1307):
ZNF638, ZYG11A, ZRANB1, MAPK1, EIF1B, CHST6, SHOC2, DAZ2, TBCC, ASTN2, MAGEA2, DRC11, RRN3P2, RMND5B, ENSA, KHDC4, H2AC4, TRIM51G, OSBPL6, MCTP1, FER, LRP6, SH3BGRL, USP29, UBE2G1,
THOC3, ZC2HC1B, EBF1, PSIP1, DNAJC13, DPPA5, STRADB, TCP11, PDCD7, TMEM126B, GPR143, DCP1A, KDM5B, CAMK2N1, SYTL2, DDX59, ITIH5, GPATCH2L, HYLS1, SIPA1L2, RAB22A, ADAMTS9, HNRNPH3, CBX5, ENO2,
MED21, BTAF1, TIGIT, NUP98, TIMD4, CTDSP2, DCHS2, NOM1, EPHA4, PDE4DIP, DCDC2, TRPA1, GYG1, RFPL3, HNRNPA2B1, ELL3, PARP12, HNRNPU, CLK4, LTV1, SPRING1, FAM90A24, WAPL, NRG1, NFATC2IP,
NAMPT, MED31, CAND2, TMEM185A, UIMC1, USP12, RYBP, ZBTB49, TRIT1, CDV3, OPTN, PDK1, RAP1GDS1, DCT, WDR47, SSX5, ARHGAP25, ZNF324B, MED26, NPC1, HSPA2, LARP4, GATA6, SUPT3H, CLCN4,
RBMX2, WDR36, DAW1, CAPN15, SMARCA2, FBXW11, MTM1, BBS5, MKI67, SUMO2, MSH2, PTBP1, ARL8B, RNF122, DNMT1, HNRNPC, ALMS1, CALML4, DYNLL1, DPPA2, CCNO, GGNBP2, EYA3, ZNF281, UBE2R2,
CR2, ABCB4, ZBTB37, GNA13, PTTG1, CDC14B, ILF3, IER3, PCP4L1, SAMHD1, MAX, GPR137B, FAM90A23, OSBPL10, KDM1B, OAT, ABAT, UBE3A, PSD3, PPP4R3B, SGO2, EPHX4, POLG, PHF13, FBXO43,
FAM90A17, CDCA7L, FIGLA, KCTD6, OARD1, KIF4A, SPDL1, CSPP1, DDX4, DHX40, SIGLEC16, GPATCH11, MBD3L2B, AKAP8, KLHL15, GFOD1, SPATA6L, ZNF561, NUFIP1, CMC2, TRAF6, QKI, NF1, ZNF184, STAG3,
BROX, CWC15, CUL5, SLC16A1, LAD1, UBE2B, GOSR2, PHF3, YTHDF2, H3C13, ZP2, RAB6A, POPDC1, SSR1, PLA2G4C, STK31, GEMIN5, WDR20, CEP85L, TFB1M, MTF1, MBIP, KIF1A, PSEN2, CFAP20,
RGMB, SYNE1, ERN1, FAM53B, TTLL7, PTEN, RIF1, SCGB3A2, SON, CAPN3, FXR1, KHDC3L, PDGFRL, UBE2W, ZFAND6, TRIM77, RFPL4AL1, UNG, KCNA1, RBM4, PPEF1, RANBP2, ZP1, WDHD1, HERC6,
PWWP2A, SENP5, LGALS8, HEY2, CNBP, DAZL, SSX2B, AMPH, DBR1, CRIPT, KMT2C, FAM162B, UTP14C, TAF5L, BCL2L11, NKIRAS1, MAGOH, PCNA, DOK5, TSHZ3, PKN2, PTTG3P, ZFAND2A, CFAP53, PLXNA4,
CCNA2, RFK, RNASET2, CECR2, TECTA, SSX4, ABCC6, CCDC174, ANKRD10, PDS5A, CBX3, STAU1, TOX4, ICAM1, ZNF408, PARG, MSRA, SSX2, STK35, BTG4, SPATA2, MFN1, PPP1R12A, SSU72, BMP6,
BNIP3L, FBXO27, NLRP9, THNSL1, RASA3, BICDL1, DNAH12, TEX14, SRSF10, NMD3, STX6, CKAP2L, MBD3L5, ZSCAN5DP, DDX43, CARMIL1, ZNF235, H2BC5, ELAVL1, SYTL3, GMNN, STOM, PPP6C, ZNF268, NOL10,
SNUPN, LUC7L2, RHEBL1, TESC, NUP153, H3C15, TPX2, VAV3, DLST, PLAA, SV2B, YY1, CLPX, SFT2D2, PPARD, KIF4B, PNMA1, LRRC17, ELAPOR2, ZNF679, NUP35, CNNM2, SLC25A14, GPATCH2, C3,
IQGAP1, PNN, NOVA1, TRAPPC4, KITLG, RAB6B, FAM90A26, CPS1, F11R, SLIT3, RSL24D1, SLC25A12, ANKRD35, FAM90A12, LTBP2, ZNF722, MAPKAPK2, USP47, TMEM92, SOCS2, TENT5C, ENTREP1, CASK, NAV3, MAP1LC3B2,
PTBP2, DNAJB6, MAP3K20, NSG1, MUC3B, PALS1, RSBN1, TIPARP, FAM90A2P, MED14, TXNL4B, UPF2, RETSAT, IRAG2, MUC3A, HDGFL1, ATP2A2, AGK, INTS6L, INTS8, SLC16A9, SNRNP48, CCNB1, BBS9, ZSCAN5B,
SRSF1, TLE6, ZCCHC10, DUSP10, PDE8B, DIDO1, TXNDC17, RLIM, KLK11, NANOGP1, ZNF639, MEF2A, MAT2B, RMND5A, EPHA1, DNAJB1, U2SURP, KLHL11, KLF10, CYB5B, THAP12, RNF113A, ZFC3H1, YIPF5, MEX3B,
PREPL, ZNF729, SSX8P, SSX7, CAPN13, HAT1, NCBP2, EIF5B, CDK7, ZNF506, HEATR1, ANGPTL4, CHST5, YTHDF3, MINDY3, P4HA1, MOSPD2, NDE1, KLF17, ZNF830, CDC5L, ENPP2, SLCO3A1, SNAPC1, CEP57,
ZBTB24, ALDH1A2, SLC39A6, AOX1, CAAP1, MAGEA3, MKRN1, EDAR, OBI1, MAGEA2B, TAF1, KNL1, PIP5K1B, NIPBL, MAST4, YRDC, TIAL1, PPP3CA, RND1, RSRP1, GABARAPL3, RFPL2, AFMID, UHRF1, SYNM,
ZNF597, IL23R, NOAZFP, FAM90A13, RNF130, EOGT, RAB1A, FUBP1, ANKRD13A, KIF23, ACTR2, CWC25, MAP3K7CL, NECTIN3, PARL, WHAMM, MAT2A, RNF125, NGDN, ALKBH5, UCMA, SUDS3, GIP, SLC3A1, DAZ3,
PEX13, FBXO11, SEC24A, LIMA1, MPHOSPH8, EGR1, AKR1C1, UBQLN1, DAZAP2, ACR, RPL10L, IMPA1, OSBP, CLDN18, PAN2, FRMD3, HSPA1A, MT2A, R3HCC1L, FOXN2, MCTP2, WDR3, EIF4A2, TFPI2, TRIM49C,
VRTN, ZNHIT3, TRIM51, ADGRF1, CDKN2C, EID3, TSPYL6, HDC, NUSAP1, DUSP12, ECT2, GPBP1L1, HEY1, AKR1C3, OTX2, PKNOX2, ARG2, SLC8A1, IL17D, TUBA4A, CBLN1, RC3H2, TAF1L, GFPT1, ZNF266,
ATG13, MTMR3, CCDC25, FOXG1, LDHC, FEZF2, CDK17, CDK12, RCOR3, TOPORS, DZIP1, KIT, RFC3, DAZ4, ZFP28, SCYL3, MAD2L1BP, MYO10, ZNF324, PARD6G, KIF1B, RBM15, RLF, GRB2, YPEL5,
GDF9, MBNL1, PPL, DHX9, EFNB3, ZHX1, RBBP4, OXT, RNF168, ZNF418, GLCCI1, ABCF2-H2BK1, CRAMP1, MAP1LC3B, ATP6V0D1, CDH17, FAM90A10, DAAM1, PLCL1, IER5, C2CD5, ATP1B1, ABRAXAS2, PRX, TCL1B,
ACTR5, FBXO5, UBE2Q2, PNKD, OVOL2, SKA2, ELL2, SLC7A6OS, CLOCK, CKAP2, SPTB, FOXR1, CEMIP2, SMN2, MKRN4P, XPR1, MYB, MAGEA8, KATNAL1, NLRP4, CNOT6L, CELA3B, CEP295, GAB1, EPB41L2,
HIPK3, AKR1C4, PHF5A, NCK1, USP9X, DIABLO, HAUS3, RASSF8, PARVG, NKX3-1, DCP2, TRIM43, ARMC2, DDX24, TULP3, IPO8, CUX1, TIFA, GADD45B, ALKBH8, RAB6C, MAK, TENT5B, ZNF202, GNG12,
PPIL3, CARF, SLC7A9, GNS, FBXO15, SLC25A36, FHOD3, PRPF18, FTCD, ENY2, ZNF174, ELAVL2, PXYLP1, DERL3, HNRNPA1L2, CDIP1, MT1X, GRK5, SCAND1, CNNM1, NUDT21, NANOGP8, BCL10, FZD7, UBE2C,
TMPO, SPAG6, SUSD6, PRPH, ZFP91, MAGEA6, EXTL3, TRAK2, SECISBP2, ZNF18, ARAP2, CD36, CLGN, FAM90A8, PPP1R14C, KANSL2, YEATS2, PDPN, UGCG, JAG1, SFPQ, SIGLEC10, NCBP2L, IVNS1ABP, SQOR,
TBP, USP7, CABYR, DR1, SETMAR, KLHL20, EOLA2, NLRP5, CSRP2, FBXO31, EMILIN2, CDK19, GTF2E1, CTCF, FRG1, UCHL1, EFCAB14, EIF5, MAGEA4, ZNF148, MUC20, FHL1, SSX6P, FAM90A1, SCAF8,
TLDC2, FNBP1, ATG12, ELP6, CDK13, SSX4B, NAP1L4, BUD31, TRPC3, RAB12, SRSF2, PPP3R1, BRIX1, AMACR, JAM2, VPS53, SERHL, PRSS33, NIP7, GADD45A, LUC7L3, MAN1A1, PDE11A, MTARC2, PAFAH1B2,
PEX11B, ZFAND4, SSX1, CSNK1G1, TRIM50, ZBTB43, PPIC, KCP, ZNF329, THSD4, VWA5A, UBE2D3, CSRP1, SETSIP, USP1, PDCL, EMC8, CEP78, ZFR, PRPF38A, LMOD3, ARHGEF7, PRPF40A, FAM222B, AP4B1,
RBMS2, ERO1B, RECK, RAB5A, TUBB4B, RFC1, COIL, CUL2, NEO1, RHOQ, BZW1, LRIG1, RPRD1A, HBA1, TGS1, TAF7, IRX5, IER3IP1, RAB3IP, SLC6A13, NFRKB, TRIM64C, ZBTB18, H3-5, CSTF3,
MYO9A, FANCI, FAM90A9, ZNF654, PPP1R2P1, SLC17A7, NDRG4, SLU7, SSX9P, WBP4, ELOC, DTL, BCL2L10, PDZK1P1, MBD3L4, ADAD1, AMD1, DDX42, ZNF99, STK17B, MAGEA10, TOX2, SAXO1, PDCD6, STYX,
TCF7, LSM14A, TSPAN7, NOCT, NPTX2, GLUD1, IRF1, API5, HNRNPDL, LMBRD1, HNRNPCL4, MPP2, RB1CC1, TAC1, BIRC5, CCNE2, CLINT1, AMFR, FOXO1, AURKC, PRTG, GFM1, GABARAPL2, TMCC1, RBP7,
DENND11, ZNF484, WTAP, PDZK1, CNTRL, LYVE1, AP1G1, FAM90A16, SMN1, DKC1, ZNF486, NEK2, CSNK2A2, NUP133, BOD1L2, SOX15, ARMC8, NUP58, FBXL5, UBXN7, PIAS1, CDH3, CLIP4, PRMT2, CBFB,
ARHGAP18, NMT2, KLHL7, KBTBD7, CPEB1, MFAP1, ART3, PPP2R2C, KIF2C, ITGA9, LEMD3, PIK3R1, CHIC2, CYLD, SYT17, TUBAL3, DDX20, H3C14, SPG11, TRIM43B, OOSP2, ZMYND19, SEC61A2, MKRN2, ARMH3,
LAMTOR3, STXBP2, ZNF189, TDRD6, MASP2, CCDC88A, EIF5A2, RAE1, PTP4A1, TMEM68, USP2, EFHC2, PAXBP1, ZSCAN4, LRRC8E, AURKA, GINS3, IGSF10, ZFAND5, MAGEA9, YPEL1, TAF5, MGST2, HDAC9, DMRTB1,
DEPDC1B, SERTAD3, HTATSF1, HDAC2, SET, USP35, CPEB4, CCND2, TIAM2, AKR1C2, ZBTB35, FAM90A15, FGFR1OP2, MBD3L3, YARS2, RAB10, SHQ1, UTP14A, ATF2, TRIM49, ZNF562, FOXJ3, CSDE1, PPIG, GCNT3,
KMT5A, ALDH8A1, MMADHC, ELMO2, FAM117B, MBD3L2, SCAF4, PNRC1, USP34, DCLK2, DYNLL2, FYN, HBEGF, RAC2, MEX3C, DNAAF9, RAP2A, STIL, DUSP22, CD83, FAM90A5, TENT4B, DDX3X, APAF1, GNAI1,
HENMT1, PPHLN1, HNRNPH1, ABCF2, B3GNT2, NKTR, FBXO42, DEPDC7, GLUD2, ZNF735, NFATC1, EPS8L1, RMP64, LHX2, SLC4A7, MED19, ZNF280B, KPNA2, TBC1D23, RABGEF1, FAM90A20, KLF11, ACAD11, PPP4R4, FAM90A14,
RC3H1, PLEK2, GNAI3, CPD, SERPINE2, SBNO1, TFIP11, RABIF, OSER1, FAM90A19, SRSF7, URGCP, PDK3, MAP3K3, CHTOP, GDAP1, RTF1, VAMP1, CCDC186, UNC13C, SERP2, MAGEA9B, TSPAN12, MCL1, PAOX,
ATP8B3, DAZ1, SLC41A2, KALRN, AUTS2, YPEL2, FAM90A22, CTDSPL2, CNBD1, FMR1, ITPR1, CCNL1, MRC1, SCARA5, ZNF689, ATP5IF1, AKIRIN2, SLC6A5, TAX1BP1, PTGER3, EOLA1, BLZF1, PFKFB3, KIAA1191, PARP16,
TBPL1, TPM3, GNPDA2, TFB2M, CKMT2, UAP1, THYN1, MAGEA1, SAP18, NRXN1, CFAP97, TRIM49D2, GDI2, CDC14C, TTC9C, ARMC1, RABGAP1, FAM76B, TLL1, FBXO45, DDX10, TGOLN2, POLH, CDAN1, PNISR,
ETV5, DNPEP, KIF3A, VASH1, NEFM, RRN3, DNAJC27, GRK4, CAPN12, NUDCD1, SIRT1, KPTN, MED6, PTPN2, TMEM252, DNAH10, SLC39A9, THBS4, TLNRD1, DCUN1D4, PNLDC1, TRIM49B, TAF4B, NEK1, LINGO2,
IRX3, FAM90A7, DPPA3, TEFM, RGS2, ZAR1, CLEC4C, DCLRE1B, ZMYND8, POLR1C, NR2E1, TRIM64, ZNHIT6, HNRNPA1L3, SIGLEC11, ASB7, HNRNPCL2, C1GALT1, CELA3A, SYNRG, TASOR, SLC13A3, DDX49, TNPO1, ULK2,
ING3, HABP2, RMND1, SLC71A2, MAGEA12, H2AC8, ZIK1, ARMC9, GNA14, OTULINL, MSANTD2, ZP3, SSH2, ZSCAN5A, EIF4ENIF1, STX12, NOLC1, DMGDH, FBXL20, PLVAP, AKT3, INPP5F, MATR3, PLS1, SLC43A3,
WAC, TNRC6A, WDR76, UHMK1, PAG1, PABIR1, ABCB1, FBLN5, RNF20, WIPF2, ADPGK, LAPTM4A, TNPO2, AK5, TNFSF15, NSD2, NCOA1, CNOT8, BRDT, DAPP1, CENPA, RSBN1L, ME3, ZNF394, THEMIS2,
CNRIP1, BPGM, TNFSF13, CNST, HSPA1B, ARRDC2, NMNAT1, IFNAR2, H1-1, TMEM50B, SLC12A5, FAM13A, RNPC3, PLAGL2, AMBP, KDM3A, YLPM1, ARF3, KCTD9, ZSWIM3, STX8, ZC3H7B, LRRC8C, LEF1, HIBCH,
CPEB2, GABPA, BOD1, RBM25, FAM90A27P, KCNMB4, MLF1, MOSPD1, PMAIP1, CSNK1G3, H1-0, DDX50, NOL4L, TIA1, ZKSCAN5, IFFO1, NRBF2, ATG3, FAM90A18, ZNF107, ANKRD37, UTP25, RUNDC3B, MAGEA11, GABARAPL1,
SDE2, PCGF6, ADAM9, PCGF3, RAB6D, BAZ1A, TRIM64B, GPR39, HNRNPCL1, LARP1B, HNRNPA1, ZNF208, TRA2B, PDCL3, GGA2, TCL1A, H3-3A, ATG101, IGF1R, ANKRD12, EPM2AIP1, CSF1R, TERF2IP, FBXO38, PRPF3,
TTC39C, RFPL4A, PTPRD, HACE1, PAIP1, ABLIM2, PIAS2, ZNF473, CPT1C, SSX3, TAB2, DNTTIP2, FAT2, CHRNA3, CELSR1, PTTG2, SLC30A3, EPOR, CAMTA1, SLC27A6, CFAP58, AHCTF1, RANBP9, ATAD2, GLS,
CFAP92, NANOS1, SBDS, LRRC4, CTR9, SESN3, YBX2, PPP1R2B, PSMC3IP, FBXL7, FBXL12, ARPC5L, PPP4R3A, WDFY1, KLF2, SMC3, ZSCAN5C, SNIP1, SESTD1, CCSAP, TRIM49D1, CWF19L2, ZNF606, SERHL2, SIAH1,
CADPS2, STK32B, SEC14L1, HBA2, SDC2, SPRTN, PPP1R2, ZNF91, SNX25, GCNT1, CDC42, MTPAP, AZIN1, LSM14B, RBBP6, TANC1, RFPL1, LTBP1, FN1, DOP1A, LIM2, LENG8, CTTNBP2NL, NANOG, RIMKLA,
ACBD3, GKAP1, CCNJ, TSPYL1, SLC8A2, MFSD2A, PTPRG

Study: PMC3382239
